Organism: Mus musculus
Source: Mouse Genome Informatics, Mammalian Phenotype annotations of single-gene genotypes

Genes whose perturbation gives this phenotype (4):
- Naglu (alpha-N-acetylglucosaminidase (Sanfilippo disease IIIB)): Naglu<tm1Efn>/Naglu<tm1Efn> PMID:17712420
- Ids (iduronate 2-sulfatase): Ids<tm1Dkji>/Y PMID:22847837
- Slc7a8 (solute carrier family 7 (cationic amino acid transporter, y+ system), member 8): Slc7a8<tm1Geno>/Slc7a8<tm1Geno> PMID:29355479
- Slc4a7 (solute carrier family 4, sodium bicarbonate cotransporter, member 7): Slc4a7<tm1Krtz>/Slc4a7<tm1Krtz> PMID:12808454

Further genes annotated to more specific terms (17):
Thrb Mpv17 Ndp Man2b1 Gabrb2 Atp6v1b1 Hgf Otos Slc12a6 Idua Slc12a2 Pou3f4 Slc4a11 Slc26a4 Gabrb3 Grid1 Gabra5

Phenotype: abnormal spiral ligament morphology
any structural anomaly in the thickened periosteal lining of the bony cochlea that forms the outer wall of the cochlear duct to which the basal lamina attaches
Identifier: MP:0004288
Synonyms: abnormal crista spiralis; abnormal ligamentum spirale cochleae; abnormal ligamentum spirale ductus cochlearis; abnormal spiral crest; abnormal spiral ligament of cochlea; abnormal spiral ligament of cochlear duct
Parent terms: is a abnormal scala media morphology; is a abnormal ligament morphology
Child terms with annotated genes: abnormal spiral ligament fibrocyte morphology (15); thin spiral ligament (2); spiral ligament degeneration (4)
